CHCHD3
Homo sapiens, miEAA, miRTarBase mature

microRNAs (29):
- hsa-miR-2115-5p
- hsa-miR-6885-3p
- hsa-miR-3977
- hsa-miR-4277
- hsa-miR-4723-3p
- hsa-miR-3973
- hsa-miR-5581-3p
- hsa-miR-136-5p
- hsa-miR-4513
- hsa-miR-515-5p
- hsa-miR-519e-5p
- hsa-miR-3183
- hsa-miR-584-3p
- hsa-miR-148a-5p
- hsa-miR-5006-3p
- hsa-miR-520h
- hsa-miR-204-5p
- hsa-miR-4439
- hsa-miR-3938
- hsa-miR-3136-5p
- hsa-miR-211-5p
- hsa-miR-4755-5p
- hsa-miR-6800-3p
- hsa-miR-6855-3p
- hsa-miR-6857-3p
- hsa-miR-6769b-3p
- hsa-miR-423-3p
- hsa-miR-520g-3p
- hsa-miR-623
